positive regulation of cleistothecium development
Aspergillus nidulans FGSC A4, Gene Ontology annotations

Any process that activates or increases the frequency, rate or extent of cleistothecium development, a process that leads to the formation of a cleistothecium. The cleistothecium is a closed sexual fruiting body that contains ascospores in linear asci, characteristic of some filamentous Ascomycete fungi such as members of the genera Aspergillus and Emericella.

Identifier: GO:0070798
Parent terms: is a regulation of cleistothecium development; is a positive regulation of sporocarp development involved in sexual reproduction
Regulates: positively regulates cleistothecium development
Aspect: biological process
Evidence codes: IEP expression pattern; IMP mutant phenotype

Genes annotated directly (5):
- AN0641: acts upstream of or within, IMP PMID:23480775
- ANIA_05457 (protein noxA): acts upstream of or within, IEP PMID:14622412; IMP PMID:14622412
- ANIA_08741 (protein mtfA): acts upstream of or within, IMP PMID:24066102
- cpcB (guanine nucleotide-binding protein subunit beta): acts upstream of or within, IMP PMID:10931303
- dop1: acts upstream of or within, IMP PMID:10931277
